Gene list: LEADING EDGE MEMBRANE
Species: Homo sapiens
Database: Enrichr library COMPARTMENTS Curated 2025
Set type: proteins located in a subcellular compartment
Resource: https://compartments.jensenlab.org/Search

Genes (108):
- ABCA7 (ATP binding cassette subfamily A member 7)
- ADGRE2 (adhesion G protein-coupled receptor E2)
- AKAP5 (A-kinase anchoring protein 5)
- AKT2 (AKT serine/threonine kinase 2)
- AMPH (amphiphysin)
- ANTXR1 (ANTXR cell adhesion molecule 1)
- APPL2 (adaptor protein, phosphotyrosine interacting with PH domain and leucine zipper 2)
- ARF4 (ARF GTPase 4)
- ARHGAP44 (Rho GTPase activating protein 44)
- ARHGEF2 (Rho/Rac guanine nucleotide exchange factor 2)
- ATP2B4 (ATPase plasma membrane Ca2+ transporting 4)
- BMX (BMX non-receptor tyrosine kinase)
- C2CD5 (C2 calcium dependent domain containing 5)
- CD44 (CD44 molecule (IN blood group))
- CLASP2 (cytoplasmic linker associated protein 2)
- CNTNAP2 (contactin associated protein 2)
- DAGLA (diacylglycerol lipase alpha)
- DLC1 (DLC1 Rho GTPase activating protein)
- DOCK8 (dedicator of cytokinesis 8)
- EEF1A1 (eukaryotic translation elongation factor 1 alpha 1)
- EGFR (epidermal growth factor receptor)
- EPHA2 (EPH receptor A2)
- EPS8 (EGFR pathway substrate 8, signaling adaptor)
- EPS8L1 (EPS8 signaling adaptor L1)
- EPS8L2 (EPS8 signaling adaptor L2)
- EPS8L3 (EPS8 signaling adaptor L3)
- FAM107A (family with sequence similarity 107 member A)
- FBXL15 (F-box and leucine rich repeat protein 15)
- FERMT1 (FERM domain containing kindlin 1)
- GABRA1 (gamma-aminobutyric acid type A receptor subunit alpha1)
- GABRA2 (gamma-aminobutyric acid type A receptor subunit alpha2)
- GABRA3 (gamma-aminobutyric acid type A receptor subunit alpha3)
- GABRA4 (gamma-aminobutyric acid type A receptor subunit alpha4)
- GABRA5 (gamma-aminobutyric acid type A receptor subunit alpha5)
- GABRA6 (gamma-aminobutyric acid type A receptor subunit alpha6)
- GABRE (gamma-aminobutyric acid type A receptor subunit epsilon)
- GABRG1 (gamma-aminobutyric acid type A receptor subunit gamma1)
- GABRG2 (gamma-aminobutyric acid type A receptor subunit gamma2)
- GABRG3 (gamma-aminobutyric acid type A receptor subunit gamma3)
- GLMN (glomulin)
- GPER1 (G protein-coupled estrogen receptor 1)
- GRIA1 (glutamate ionotropic receptor AMPA type subunit 1)
- HIP1R (huntingtin interacting protein 1 related)
- IFIT5 (interferon induced protein with tetratricopeptide repeats 5)
- INPP5K (inositol polyphosphate-5-phosphatase K)
- INSR (insulin receptor)
- ITGAV (integrin subunit alpha V)
- ITGB1 (integrin subunit beta 1)
- ITGB3 (integrin subunit beta 3)
- JCAD (junctional cadherin 5 associated)
- KANK1 (KN motif and ankyrin repeat domains 1)
- KCNB1 (potassium voltage-gated channel subfamily B member 1)
- KCNC1 (potassium voltage-gated channel subfamily C member 1)
- KCNC2 (potassium voltage-gated channel subfamily C member 2)
- KCNC3 (potassium voltage-gated channel subfamily C member 3)
- KCNC4 (potassium voltage-gated channel subfamily C member 4)
- KCNN4 (potassium calcium-activated channel subfamily N member 4)
- LAMP5 (lysosome associated membrane protein 5)
- MACF1 (microtubule actin crosslinking factor 1)
- MAPT (microtubule associated protein tau)
- MPP2 (MAGUK p55 scaffold protein 2)
- MTSS2 (MTSS I-BAR domain containing 2)
- MYO1D (myosin ID)
- NF2 (NF2, moesin-ezrin-radixin like (MERLIN) tumor suppressor)
- NME1 (NME/NM23 nucleoside diphosphate kinase 1)
- PACSIN1 (protein kinase C and casein kinase substrate in neurons 1)
- PDPN (podoplanin)
- PIP5K1A (phosphatidylinositol-4-phosphate 5-kinase type 1 alpha)
- PLA2G4F (phospholipase A2 group IVF)
- PLCG1 (phospholipase C gamma 1)
- PLCG2 (phospholipase C gamma 2)
- PLEK (pleckstrin)
- PLEK2 (pleckstrin 2)
- PLEKHA1 (pleckstrin homology domain containing A1)
- PLEKHO1 (pleckstrin homology domain containing O1)
- PPP1R9B (protein phosphatase 1 regulatory subunit 9B)
- PROC (protein C, inactivator of coagulation factors Va and VIIIa)
- PSD2 (pleckstrin and Sec7 domain containing 2)
- PSD3 (pleckstrin and Sec7 domain containing 3)
- PSD4 (pleckstrin and Sec7 domain containing 4)
- PTPRK (protein tyrosine phosphatase receptor type K)
- RIGI (RNA sensor RIG-I)
- RNASE1 (ribonuclease A family member 1, pancreatic)
- ROBO2 (roundabout guidance receptor 2)
- RPS3 (ribosomal protein S3)
- SCIMP (SLP adaptor and CSK interacting membrane protein)
- SGCE (sarcoglycan epsilon)
- SH3BGRL3 (SH3 domain binding glutamate rich protein like 3)
- SH3YL1 (SH3 and SYLF domain containing 1)
- SHISA6 (shisa family member 6)
- SHISA7 (shisa family member 7)
- SHISA8 (shisa family member 8)
- SHISA9 (shisa family member 9)
- SLC25A23 (solute carrier family 25 member 23)
- SLC39A6 (solute carrier family 39 member 6)
- SNTG1 (syntrophin gamma 1)
- SPATA13 (spermatogenesis associated 13)
- SPTBN1 (spectrin beta, non-erythrocytic 1)
- STX4 (syntaxin 4)
- SYNE2 (spectrin repeat containing nuclear envelope protein 2)
- THY1 (Thy-1 cell surface antigen)
- TIRAP (TIR domain containing adaptor protein)
- TPM1 (tropomyosin 1)
- TRPV4 (transient receptor potential cation channel subfamily V member 4)
- UNC5A (unc-5 netrin receptor A)
- USH2A (usherin)
- VASP (vasodilator stimulated phosphoprotein)
- WWC1 (WW and C2 domain containing 1)
